# Cm-avc, Heart

Organism: Mus musculus
Source: singleCellBase
Tissue: Heart

Markers, PMID 31201182 (1):
Oprk1

Papers: A cellular atlas of Pitx2- dependent cardiac development
